Organism: Homo sapiens
Source: Human Phenotype Ontology gene annotations

Genes with this phenotype in their diseases (8):
- CFH (complement factor H): Autosomal dominant drusen (ORPHA:75376, occasional)
- RLBP1 (retinaldehyde binding protein 1): Bothnia retinal dystrophy (ORPHA:85128, occasional)
- ACO2 (aconitase 2): optic atrophy 9 (OMIM:616289, 2/2)
- CYP4V2 (cytochrome P450 family 4 subfamily V member 2): Bietti crystalline dystrophy (ORPHA:41751, occasional); Bietti crystalline corneoretinal dystrophy (OMIM:210370)
- CFI (complement factor I): Autosomal dominant drusen (ORPHA:75376, occasional)
- HKDC1 (hexokinase domain containing 1): retinitis pigmentosa 92 (OMIM:619614, 1/1)
- EFEMP1 (EGF-like fibulin extracellular matrix protein 1): Autosomal dominant drusen (ORPHA:75376, occasional)
- FSD1L (fibronectin type III and SPRY domain containing 1 like): Retinitis pigmentosa 109 (OMIM:621656, 1/1)

Phenotype: Paracentral scotoma
Identifier: HP:0030528
Parent terms: is a Scotoma
